GAD Gene-Disease Associations
Organism: Homo sapiens
Source: Harmonizome
Gene-disease associations curated from genetic association studies

## familial non-ret c cell hyperplasia
disease cluster belonging to disease group other (Genetic Association Database)
Genes: SDHD

## hematologic neoplasms; leukemia, myeloid, acute
disease cluster belonging to disease group cancer (Genetic Association Database)
Genes: CHST9

## chromosome aberrations; chromosome abnormality; hyperkeratosis, epidermolytic; precancerous conditions; skin neoplasms
disease cluster belonging to disease group cancer (Genetic Association Database)
Genes: ERCC2

## lupus erythematosus, systemic; vasculitis
disease cluster belonging to disease group immune (Genetic Association Database)
Genes: IL2RA, LILRA2

## personality trait detachment
disease cluster belonging to disease group unknown (Genetic Association Database)
Genes: DRD2

## myocardial infarction; postoperative complications
disease cluster belonging to disease group cardiovascular (Genetic Association Database)
Genes: MBL2

## fetal growth retardation; periodontal diseases; pregnancy complications
disease cluster belonging to disease group unknown (Genetic Association Database)
Genes: IL6

## cholesterol, hdl; cholesterol, ldl; apoa1; apob
disease cluster belonging to disease group metabolic (Genetic Association Database)
Genes: APOC3, APOE, LPL

## arthritis; arthritis, psoriatic; arthritis, rheumatoid; degenerative arthropathy ; hemochromatosis; osteoarthritis; psoriatic arthropathy; rheumatoid arthritis
disease cluster belonging to disease group immune (Genetic Association Database)
Genes: HFE

## rhabdoid tumors
disease cluster belonging to disease group cancer (Genetic Association Database)
Genes: SMARCB1

## aortic aneurysm, thoracic; aortic rupture
disease cluster belonging to disease group cardiovascular (Genetic Association Database)
Genes: COL3A1, FBN1, TGFBR1, TGFBR2

## brain ischemia; hyperhomocysteinemia; stroke
disease cluster belonging to disease group cardiovascular (Genetic Association Database)
Genes: MTHFR, NOS3

## crohn disease; crohn's disease; thromboembolism
disease cluster belonging to disease group immune (Genetic Association Database)
Genes: F2, F5

## carotid artery diseases; inflammation; lupus erythematosus, systemic; lupus nephritis
disease cluster belonging to disease group cardiovascular (Genetic Association Database)
Genes: PON1, PON3

## apoplexy; carotid artery thrombosis; intracranial arteriosclerosis; stroke
disease cluster belonging to disease group cardiovascular (Genetic Association Database)
Genes: APOE

## adipose-tissue tumors
disease cluster belonging to disease group cancer (Genetic Association Database)
Genes: MDM2

## lymphoproliferative disorders; blood transfusion complications
disease cluster belonging to disease group other (Genetic Association Database)
Genes: GP1BA, ITGA2B, ITGB3

## bacterial infections; liver cirrhosis; peritonitis
disease cluster belonging to disease group infection (Genetic Association Database)
Genes: NOD2

## atherosclerosis; coronary artery disease; diabetes complications; graft occlusion, vascular; hyperinsulinism
disease cluster belonging to disease group cardiovascular (Genetic Association Database)
Genes: NOS3

## hyperinsulinemia; fat oxidation; intestinal fatty acid absorption
disease cluster belonging to disease group metabolic (Genetic Association Database)
Genes: FABP2

## red-cell aplasia, pure
disease cluster belonging to disease group unknown (Genetic Association Database)
Genes: HLA-A, HLA-DRB1

## cholesterol, ldl; cholesterol, total; insulin sensitivity; hyperinsulinemia
disease cluster belonging to disease group metabolic (Genetic Association Database)
Genes: INS

## insulin resistance; obesity, morbid
disease cluster belonging to disease group metabolic (Genetic Association Database)
Genes: IL6, PIK3CG

## idiopathic azoospermia
disease cluster belonging to disease group other (Genetic Association Database)
Genes: ESR1

## activated protein c resistance; cardiovascular diseases; polycythemia vera; recurrence; thrombocythemia, hemorrhagic; thrombophilia; venous thrombosis
disease cluster belonging to disease group cardiovascular (Genetic Association Database)
Genes: F5

## bone resorption; osteoporosis, postmenopausal
disease cluster belonging to disease group unknown (Genetic Association Database)
Genes: VDR

## birth weight; sudden infant death
disease cluster belonging to disease group unknown (Genetic Association Database)
Genes: IL1RN

## coronary artery calcium
disease cluster belonging to disease group cardiovascular (Genetic Association Database)
Genes: LIPC

## gastritis, atrophic
Genes: TNF

## somatic p53 mutations in hepatocellular carcinoma
disease cluster belonging to disease group cancer (Genetic Association Database)
Genes: MDM2

